Organism: Danio rerio
Source: Alliance of Genome Resources disease annotations
Evidence codes: IEA electronic annotation

Associated genes (20):
- bfb (complement component bfb): marker via orthology, IEA based on CFB (Hsa)
- mbl2 (mannose binding lectin 2): implicated via orthology, IEA based on MBL2 (Hsa)
- c3b.1 (complement C3b, tandem duplicate 1): marker via orthology, IEA based on C3 (Hsa)
- c3a.4 (complement C3a, tandem duplicate 4): marker via orthology, IEA based on C3 (Hsa)
- cfb (complement factor B): marker via orthology, IEA based on CFB (Hsa)
- il17a/f3 (interleukin 17a/f3): marker via orthology, IEA based on IL17A (Hsa)
- mhc2dga (major histocompatibility complex class II DGA gene): implicated via orthology, IEA based on HLA-DQA1 (Hsa)
- c3a.6 (complement C3a, tandem duplicate 6): marker via orthology, IEA based on C3 (Hsa)
- hbl2 (hexose-binding lectin 2): implicated via orthology, IEA based on MBL2 (Hsa)
- si:busm1-194e12.8 (si:busm1-194e12.8): implicated via orthology, IEA based on HLA-DQA1 (Hsa)
- c3a.1 (complement C3a, tandem duplicate 1): marker via orthology, IEA based on C3 (Hsa)
- cfbl (complement factor b, like): marker via orthology, IEA based on CFB (Hsa)
- hbl4 (hexose-binding lectin 4): implicated via orthology, IEA based on MBL2 (Hsa)
- c3a.2 (complement C3a, tandem duplicate 2): marker via orthology, IEA based on C3 (Hsa)
- il17a/f1 (interleukin 17a/f1): marker via orthology, IEA based on IL17A (Hsa)
- hbl1 (hexose-binding lectin 1): implicated via orthology, IEA based on MBL2 (Hsa)
- mhc2daa (major histocompatibility complex class II DAA gene): implicated via orthology, IEA based on HLA-DQA1 (Hsa)
- zgc:123107 (zgc:123107): implicated via orthology, IEA based on HLA-DQA1 (Hsa)
- c3b.2 (complement C3b, tandem duplicate 2): marker via orthology, IEA based on C3 (Hsa)
- c3a.3 (complement C3a, tandem duplicate 3): marker via orthology, IEA based on C3 (Hsa)

Disease: lepromatous leprosy
A leprosy that results in early cutaneous lesions which consist of pale macules that are small, diffuse, and symmetric. This form of leprosy is characterized by hypoesthesia over extensor surfaces of the distal extremities, alopecia affecting lateral aspects of the eyebrows, saddle-nose deformity and oral lepromas.
Identifier: DOID:10887
Synonyms: cutaneous leprosies; Cutaneous Leprosy; lepromatous leprosies; nodular leprosies; nodular leprosy; type L leprosy
Parent terms: is a leprosy
